Organism: Homo sapiens
Source: Harmonizome dataset HPO Gene-Disease Associations
Set type: phenotype
Association: gene-phenotype associations by mapping disease genes to disease phenotypes
Measurement: association by data aggregation

Genes (120):
- ADGRV1 (adhesion G protein-coupled receptor V1)
- AIRE (autoimmune regulator)
- AKT1 (AKT serine/threonine kinase 1)
- ALDH3A2 (aldehyde dehydrogenase 3 family member A2)
- AMELX (amelogenin X-linked)
- ANKRD11 (ankyrin repeat domain 11)
- ARVCF (ARVCF delta catenin family member)
- ATR (ATR checkpoint kinase)
- ATRIP (ATR interacting protein)
- BAZ1B (bromodomain adjacent to zinc finger domain 1B)
- CARD9 (caspase recruitment domain family member 9)
- CCDC8 (coiled-coil domain containing 8 subunit of 3M complex)
- CDH23 (cadherin related 23)
- CEP152 (centrosomal protein 152)
- CHD7 (chromodomain helicase DNA binding protein 7)
- CIB2 (calcium and integrin binding family member 2)
- CLDN1 (claudin 1)
- CLEC7A (C-type lectin domain containing 7A)
- CLIP2 (CAP-Gly domain containing linker protein 2)
- CNNM4 (cyclin and CBS domain divalent metal cation transport mediator 4)
- COG6 (component of oligomeric golgi complex 6)
- COL7A1 (collagen type VII alpha 1 chain)
- COMT (catechol-O-methyltransferase)
- COX7B (cytochrome c oxidase subunit 7B)
- CPAP (centrosome assembly and centriole elongation protein)
- CREBBP (CREB binding lysine acetyltransferase)
- CUL7 (cullin 7)
- CYP27B1 (cytochrome P450 family 27 subfamily B member 1)
- DHCR7 (7-dehydrocholesterol reductase)
- DLX3 (distal-less homeobox 3)
- ELN (elastin)
- ENAM (enamelin)
- ERCC4 (ERCC excision repair 4, endonuclease catalytic subunit)
- FAM20A (FAM20A golgi associated secretory pathway pseudokinase)
- FAM20C (FAM20C golgi associated secretory pathway kinase)
- FERMT1 (FERM domain containing kindlin 1)
- FGF10 (fibroblast growth factor 10)
- FGF23 (fibroblast growth factor 23)
- FGF3 (fibroblast growth factor 3)
- FGFR2 (fibroblast growth factor receptor 2)
- FGFR3 (fibroblast growth factor receptor 3)
- FLNB (filamin B)
- GALNS (galactosamine (N-acetyl)-6-sulfatase)
- GALNT3 (polypeptide N-acetylgalactosaminyltransferase 3)
- GCM2 (GCM transcription factor 2)
- GJA1 (gap junction protein alpha 1)
- GLB1 (galactosidase beta 1)
- GNAS (GNAS complex locus)
- GP1BB (glycoprotein Ib platelet subunit beta)
- GTF2I (general transcription factor IIi)
- GTF2IRD1 (GTF2I repeat domain containing 1)
- HCCS (holocytochrome c synthase)
- HIRA (histone cell cycle regulator)
- HRAS (HRas proto-oncogene, GTPase)
- IFT122 (intraflagellar transport 122)
- IKBKG (inhibitor of nuclear factor kappa B kinase regulatory subunit gamma)
- IL17F (interleukin 17F)
- IL17RA (interleukin 17 receptor A)
- ITGA6 (integrin subunit alpha 6)
- ITGB4 (integrin subunit beta 4)
- KCNJ2 (potassium inwardly rectifying channel subfamily J member 2)
- KL (klotho)
- KLK4 (kallikrein related peptidase 4)
- KRT14 (keratin 14)
- KRT5 (keratin 5)
- LAMA3 (laminin subunit alpha 3)
- LAMB3 (laminin subunit beta 3)
- LAMC2 (laminin subunit gamma 2)
- LIFR (LIF receptor subunit alpha)
- LIMK1 (LIM domain kinase 1)
- LRP4 (LDL receptor related protein 4)
- MBTPS2 (membrane bound transcription factor peptidase, site 2)
- MMP20 (matrix metallopeptidase 20)
- MYO7A (myosin VIIA)
- NECTIN1 (nectin cell adhesion molecule 1)
- NECTIN4 (nectin cell adhesion molecule 4)
- NF1 (neurofibromin 1)
- OBSL1 (obscurin like cytoskeletal adaptor 1)
- OCRL (OCRL inositol polyphosphate-5-phosphatase)
- ODAPH (odontogenesis associated phosphoprotein)
- OFD1 (OFD1 centriole and centriolar satellite protein)
- PCDH15 (protocadherin related 15)
- PCNT (pericentrin)
- PDZD7 (PDZ domain containing 7)
- PHEX (phosphate regulating endopeptidase X-linked)
- PIK3R1 (phosphoinositide-3-kinase regulatory subunit 1)
- PLEC (plectin)
- POLR1C (RNA polymerase I and III subunit C)
- POLR1D (RNA polymerase I and III subunit D)
- PORCN (porcupine O-acyltransferase)
- PTCH1 (patched 1)
- PTDSS1 (phosphatidylserine synthase 1)
- PTEN (phosphatase and tensin homolog)
- PTH1R (parathyroid hormone 1 receptor)
- RBBP8 (RB binding protein 8, endonuclease)
- RFC2 (replication factor C subunit 2)
- ROGDI (rogdi atypical leucine zipper)
- RUNX2 (RUNX family transcription factor 2)
- SACK1H (scaffolding CK1 anchoring protein H)
- SAT1 (spermidine/spermine N1-acetyltransferase 1)
- SEMA3E (semaphorin 3E)
- SLC24A4 (solute carrier family 24 member 4)
- SLC29A3 (solute carrier family 29 member 3)
- STAT1 (signal transducer and activator of transcription 1)
- TBCE (tubulin folding cofactor E)
- TBL2 (transducin beta like 2)
- TBX1 (T-box transcription factor 1)
- TCOF1 (treacle ribosome biogenesis factor 1)
- TMEM165 (transmembrane protein 165)
- TP63 (tumor protein p63)
- TRAF3IP2 (TRAF3 interacting protein 2)
- TSC1 (TSC complex subunit 1)
- TSC2 (TSC complex subunit 2)
- UFD1 (ubiquitin recognition factor in ER associated degradation 1)
- USH1C (USH1 protein network component harmonin)
- USH1G (USH1 protein network component sans)
- USH2A (usherin)
- VDR (vitamin D receptor)
- WDR72 (WD repeat domain 72)
- WHRN (whirlin)

Gene set: abnormality of dental enamel
An abnormality of the dental enamel. (Human Phenotype Ontology, HP_0000682)
Link: http://compbio.charite.de/hpoweb/showterm?id=HP:0000682
